Organism: Sus scrofa
Source: Gene Ontology annotations
Aspect: cellular component
Evidence codes: IBA biological aspect of ancestor; IEA electronic annotation; IMP mutant phenotype

Genes annotated directly (6):
- GTF2B (general transcription factor IIB): is active in, IEA
- MARCKS (myristoylated alanine rich protein kinase C substrate): located in, IEA
- PRKACA (protein kinase cAMP-activated catalytic subunit alpha): located in, IMP (part of primary oocyte) PMID:22674394
- PRKAR2A (protein kinase cAMP-dependent type II regulatory subunit alpha): located in, IMP (part of primary oocyte) PMID:22674394
- STPG4 (sperm-tail PG-rich repeat containing 4): is active in, IBA | located in, IEA
- WAPL (WAPL cohesin release factor): located in, IEA

GO term: germinal vesicle
The enlarged, fluid filled nucleus of a primary oocyte, the development of which is suspended in prophase I of the first meiotic division between embryohood and sexual maturity.
Identifier: GO:0042585
Synonyms: primary oocyte nucleus
Parent terms: is a female germ cell nucleus
